# hlh-30 (Helix-loop-helix protein 30)

Organism: Caenorhabditis elegans
Source: TransmiR v3, ChIP-seq

Level 1: binding at a predicted promoter (38):
cel-mir-52, cel-mir-34, cel-mir-243, cel-mir-5549, cel-mir-2, cel-mir-5595, cel-mir-1824, cel-mir-51, cel-mir-74, cel-mir-269, cel-mir-1830, cel-mir-4924, cel-mir-8192, cel-mir-800, cel-mir-48, cel-mir-354, cel-mir-249, cel-mir-43, cel-mir-253, cel-mir-73, cel-mir-2216, cel-mir-356a, cel-mir-84, cel-mir-1832a, cel-mir-8186-1,
cel-mir-60, cel-mir-2221, cel-mir-230, cel-mir-4929, cel-mir-1, cel-mir-8209, cel-mir-239a, cel-mir-50, cel-mir-5592-2, cel-mir-2218a, cel-mir-42, cel-mir-246, cel-mir-71

Level 2: binding at a promoter supported by high-throughput data (22):
cel-mir-241, cel-mir-56, cel-let-7, cel-mir-235, cel-mir-44, cel-mir-229, cel-mir-35, cel-mir-55, cel-mir-392, cel-mir-65, cel-mir-8186-2, cel-mir-38, cel-mir-39, cel-mir-40, cel-mir-66, cel-mir-54, cel-mir-41, cel-mir-2215, cel-mir-37, cel-mir-36, cel-mir-2213, cel-mir-64
